GO term: toxic substance binding
Species: Dictyostelium discoideum
Database: Gene Ontology annotations
Description: Binding to a toxic substance, a poisonous substance that causes damage to biological systems.
Identifier: GO:0015643
Parent terms: is a binding
Aspect: molecular function
Evidence codes: IEA electronic annotation

Genes annotated directly (1):
- DDB_G0293444 (hypothetical protein): enables, IEA
